Organism: Caenorhabditis elegans
Source: WormEnrichr library GO Biological Process AutoRIF
Set type: genes linked to the term through PubMed papers that mention both

Genes (28):
aak-2, age-1, ced-3, ced-7, ced-9, clk-1, daf-16, daf-2, dpy-27, dyn-1, igdb-2, isp-1, lgg-1, mai-1, mai-2, pdk-1, pgp-1, pgp-12, pgp-13, pgp-4, sir-2.1, skn-1, smc-4, sod-2, sod-5,
ttr-11, unc-22, wht-6

Gene set: ATP metabolic process (GO:0046034)
